Drosophila serrata: curated Gene Ontology annotations
Source: UniProt-GOA
Evidence codes: ISS sequence or structural similarity

alpha-amylase activity (molecular function, GO:0004556)
- Amyrel (Alpha-amylase-related protein): enables, ISS
